Organism: Homo sapiens
Source: Alliance of Genome Resources disease annotations
Evidence codes: IAGP association of genotype and phenotype

Associated genes (1):
- TSPEAR (thrombospondin type laminin G domain and EAR repeats): implicated, IAGP

Disease: autosomal recessive nonsyndromic deafness 98
An autosomal recessive nonsyndromic deafness that has material basis in mutation in the TSPEAR gene on chromosome 21q22.
Identifier: DOID:0110540
Synonyms: autosomal recessive deafness 98; autosomal recessive nonsyndromic hearing loss 98; DFNB98
Parent terms: is a autosomal recessive nonsyndromic deafness
